GO term: carpel development
Species: Arabidopsis thaliana
Database: Gene Ontology annotations
Description: The process whose specific outcome is the progression of the carpel over time, from its formation to the mature structure. A carpel is an organ (generally believed to be a modified foliar unit) at the centre of a flower, bearing one or more ovules and having its margins fused together or with other carpels to enclose the ovule in an ovary, and consisting also of a stigma and usually a style.
Identifier: GO:0048440
Parent terms: is a floral organ development; is a phyllome development; part of gynoecium development
Child terms with annotated genes: plant-type ovary development (64); carpel morphogenesis (6); style development (2); stigma development (6)
Aspect: biological process
Evidence codes: IEA electronic annotation; IGI genetic interaction; IMP mutant phenotype

Genes annotated directly (18):
- AT2G22370 (mediator of RNA polymerase II transcription subunit): acts upstream of or within, IGI with PI PMID:23326539
- SPT (basic helix-loop-helix (bHLH) DNA-binding superfamily protein): acts upstream of or within, IMP PMID:18315540
- SHP1 (K-box region and MADS-box transcription factor family protein): acts upstream of or within, IMP PMID:14555696 | involved in, IEA
- CYP71 (cyclophilin71): acts upstream of or within, IMP PMID:17704213
- SHP2 (K-box region and MADS-box transcription factor family protein): acts upstream of or within, IMP PMID:14555696 | involved in, IEA
- SEP1: involved in, IEA
- GIK (Putative AT-hook DNA-binding family protein): acts upstream of or within, IMP PMID:19956801
- STK (K-box region and MADS-box transcription factor family protein): acts upstream of or within, IMP PMID:14555696 | involved in, IEA
- AG (K-box region and MADS-box transcription factor family protein): acts upstream of or within, IMP PMID:15634696 | involved in, IEA
- SDG2 (SET domain protein 2): acts upstream of or within, IMP PMID:20937886
- FOLK (Phosphatidate cytidylyltransferase family protein): acts upstream of or within, IMP PMID:21395888
- CRC (Plant-specific transcription factor YABBY family protein): acts upstream of or within, IMP PMID:10225998 | involved in, IEA
- STM (KNOX/ELK homeobox transcription factor): acts upstream of or within, IMP PMID:17461793
- NUB (C2H2 and C2HC zinc fingers superfamily protein): acts upstream of or within, IGI with JAG PMID:16554365
- SEP2: involved in, IEA
- CDKC2 (cyclin dependent kinase group C2): acts upstream of or within, IGI with RDR6 PMID:17468259
- SEP4 (K-box region and MADS-box transcription factor family protein): acts upstream of or within, IMP PMID:15530395 | involved in, IEA
- KAN2 (Homeodomain-like superfamily protein): acts upstream of or within, IGI with KAN PMID:16623911

Further genes annotated to more specific terms (67):
AGL13, AGO9, AP2, APC4, ARF2, AT2G16800, AT2G41670, AT3G10910, AT4G35080, AT5G10310, ATHB-15, ATS, BEL1, BZR1, CHAL, CLL1, CLL2, CWINV2, cwINV4, CYP94B3, DA1, DL1, EMB2757, EMB2771, ERL1,
ERL2, ERS, GOA, HEC1, HEC2, HEC3, HLL, INO, KAN, KNAT2, MGP3, MIF2, MPK3, MPK6, MYB56, NAC2, NAM, NGA1, NGA3, NGA4, NS1, OVA1, OVA2, OVA4, OVA5,
OVA6, OVA9, PFS2, PHB, PHV, SAP130a, SAP130b, SCI1, SEP3, SEU, SIZ1, SLK1, SLK2, SRS, SUB, TT16, UCN
